Gene set: USF2_CH12.LX_mm9_1 (part 2 of 2)
Species: Mus musculus (genes given as human orthologs)
Database: Harmonizome dataset ENCODE Transcription Factor Binding Site Profiles
Set type: transcription factor binding site profile
Association: gene-transcription factor binding site profile associations by binding of transcription factor near transcription start site of gene in cell line
Measurement: transcription factor DNA-binding by ChIP-seq

Genes, continued:
MUL1, MVB12B, MVD, MVK, MXD3, MXD4, MYB, MYBBP1A, MYBL2, MYBPC2, MYD88, MYDGF, MYF6, MYL12A, MYO1F, MYO5A, MYO9A, MZB1, MZT2A, N4BP2, N4BP2L1, NAA10, NAA16, NAA25, NAA38,
NAA40, NAA50, NAA60, NABP1, NACC1, NADK, NAGK, NAGLU, NAGPA, NAIF1, NAMPT, NANP, NAPA, NAPEPLD, NARF, NAT10, NATD1, NBAS, NBN, NBR1, NCAPG2, NCBP2, NCEH1, NCF4, NCOA4,
NCSTN, NDC80, NDEL1, NDOR1, NDST1, NDUFA13, NDUFA7, NDUFAF2, NDUFAF3, NDUFAF6, NDUFB10, NDUFV3, NEAT1, NEK2, NEU1, NEURL1, NEURL2, NFAT5, NFATC1, NFATC2, NFATC3, NFE2L2, NFKBIA, NFKBIB, NFKBID,
NFKBIE, NFKBIL1, NFX1, NHP2, NIBAN1, NINJ2, NIPAL1, NIT1, NKTR, NLE1, NLN, NLRC3, NME1, NME2, NME3, NME6, NME8, NMNAT3, NNT, NOD2, NOL11, NOL6, NOL8, NOLC1, NOP16,
NOP2, NOP56, NOPCHAP1, NOXA1, NPAT, NPEPL1, NPEPPS, NPM1, NPRL2, NPTN, NPTX1, NR1D1, NR1D2, NR2C2AP, NR3C2, NR6A1, NRARP, NRAS, NRBF2, NRDC, NRGN, NRM, NRROS, NSMCE2, NSUN6,
NT5C, NT5E, NTHL1, NTSR1, NUB1, NUBPL, NUCLEOLIN, NUDCD3, NUDT1, NUDT18, NUDT6, NUDT9, NUFIP1, NUMBL, NUP133, NUP153, NUP155, NUP188, NUP210, NUP214, NUP50, NUP54, NUP93, NXF1, OAT,
OCEL1, ODAD3, ODC1, ODF2, OGDH, OGDHL, OGFOD2, OGFOD3, OLA1, OLFM4, OMG, OR10J5, OR51M1, ORAI2, ORAI3, ORC2, ORC4, ORC6, ORMDL3, OSBP, OSBPL1A, OSBPL2, OSBPL8, OSER1, OSGEP,
OSM, OSTC, OSTM1, OTUB1, OTUD1, OTUD3, OXNAD1, OXSR1, OXT, PA2G4, PABPC1, PABPC4, PABPN1L, PACSIN1, PAFAH1B1, PAICS, PAK1IP1, PANK3, PANX1, PAOX, PARD6A, PARD6B, PARP1, PARP11, PARP2,
PARP3, PARP6, PARP9, PATL1, PAXIP1, PAXX, PBK, PBXIP1, PC, PCBP1, PCCB, PCDHGB3, PCED1A, PCF11, PCGF2, PCGF6, PCLAF, PCM1, PCNT, PDCD2, PDCD2L, PDCD6IP, PDCD7, PDCL, PDE7A,
PDE8A, PDP2, PDXDC1, PDXK, PDZD7, PEA15, PEAK1, PECR, PELP1, PEPD, PER1, PES1, PET117, PEX1, PEX10, PEX13, PEX2, PFAS, PFDN1, PFDN2, PFN1, PGD, PGM2, PGP, PGPEP1,
PGRMC2, PGS1, PHC2, PHC3, PHF13, PHF20, PHF20L1, PHOSPHO1, PHPT1, PHTF1, PI4K2A, PI4KA, PIAS4, PICALM, PIERCE1, PIGG, PIGN, PIGP, PIGQ, PIGR, PIK3C3, PIK3CD, PIK3R4, PIM1, PIM2,
PIM3, PIP4K2B, PIP4K2C, PIP4P1, PIP5K1A, PITRM1, PITX3, PJA2, PKD1, PKM, PKMYT1, PKN1, PKN2, PKNOX1, PLA2G12A, PLA2G4A, PLA2G6, PLAGL2, PLBD2, PLCD3, PLCG2, PLD3, PLEKHA4, PLEKHH3, PLEKHM1,
PLEKHO1, PLIN2, PLIN3, PLSCR5, PLTP, PMAIP1, PMF1, PMM2, PMS2, PNISR, PNO1, PNPLA7, PNPO, POC1A, POC1B, POFUT1, POGK, POGLUT1, POLA2, POLDIP2, POLDIP3, POLG2, POLM, POLR1F, POLR1G,
POLR1H, POLR1HASP, POLR2G, POLR2H, POLR2J, POLR3A, POLR3B, POLR3C, POLR3D, POLR3E, POLR3GL, POLR3H, POM121, PON2, POP1, POP7, POPDC2, POU2AF2, PPA1, PPAT, PPCDC, PPCS, PPDPF, PPFIA4, PPFIBP2,
PPHLN1, PPIA, PPIB, PPID, PPIF, PPIL4, PPIP5K2, PPM1A, PPM1J, PPM1K, PPM1L, PPM1M, PPP1R10, PPP1R11, PPP1R13L, PPP1R14B, PPP1R14D, PPP1R15A, PPP1R21, PPP1R27, PPP1R3B, PPP1R8, PPP2CB, PPP2R5C, PPP2R5D,
PPP3R1, PPP4R4, PPP5C, PPP6R2, PPRC1, PPT1, PRAME, PRCP, PRDX1, PRDX4, PRDX5, PRDX6, PRELID1, PRELID2, PRELID3A, PREPL, PRKAG2, PRKAR2B, PRKCE, PRKCSH, PRMT1, PRMT2IP, PRMT3, PRNP, PRPF3,
PRPF39, PRPSAP2, PRR3, PRR5, PRRC2C, PRRG4, PRXL2A, PRXL2B, PRXL2C, PSAP, PSENEN, PSMA4, PSMA7, PSMB1, PSMB10, PSMB3, PSMB8, PSMB9, PSMC1, PSMD5, PSMD9, PSME3, PSME3IP1, PSMG3, PSMG4,
PTBP1, PTBP2, PTCH1, PTDSS1, PTEN, PTGES2, PTGS2, PTMA, PTP4A1, PTP4A2, PTP4A3, PTPN1, PTPN11, PTPN7, PTPRCAP, PTPRS, PTPRVP, PTTG1, PUM2, PUS1, PUS10, PUS7L, PUSL1, PWWP2B, PXT1,
PYCARD, PYCR2, PYCR3, PYROXD1, PYURF, QDPR, QKI, QRICH1, QSER1, QSOX2, QTGAL, QTRT1, QTRT2, R3HCC1L, RAB11FIP1, RAB14, RAB17, RAB19, RAB1A, RAB20, RAB21, RAB22A, RAB24, RAB31, RAB35,
RAB39A, RAB3GAP2, RAB3IL1, RAB40C, RAB43, RAB5A, RAB5B, RAB8A, RAB8B, RAB9A, RABEP1, RABGGTB, RABL6, RAC2, RAD23A, RAD50, RAD51AP1, RAD51B, RAD9A, RAI14, RALB, RALBP1, RALGAPA2, RALGDS, RAN,
RANBP1, RANBP10, RANBP2, RANGRF, RAP1GAP, RAPGEF3, RARA, RARG, RASAL1, RASAL3, RASGRP3, RBBP4, RBBP6, RBKS, RBL1, RBM15, RBM15B, RBM18, RBM19, RBM26, RBM3, RBM48, RBM4B, RBM7, RBMXL1,
RBP1, RC3H2, RCAN1, RCAN3, RCBTB1, RCBTB2, RCHY1, RCL1, RCN2, RCSD1, RDH11, REEP3, REEP4, REEP5, RELB, RELCH, REM1, RENBP, REPIN1, RETREG2, RETSAT, REV1, REX1BD, REXO2, RFC1,
RFESD, RFT1, RFTN1, RFX7, RGCC, RGL2, RGMB, RHEB, RHEBL1, RHNO1, RHOA, RHOB, RHOQ, RIC1, RIDA, RIMOC1, RIN3, RIOK2, RIPK2, RIPOR3, RLIM, RMC1, RMI1, RMND1, RNASE4,
RNASEH2B, RNASEK, RNASEL, RNF10, RNF11, RNF113A, RNF115, RNF123, RNF135, RNF145, RNF146, RNF151, RNF167, RNF181, RNF185, RNF19B, RNF216, RNFT1, RNFT2, RNH1, RNLS, RNU12, RPA1, RPF2, RPL10A,
RPL12, RPL13A, RPL14, RPL19, RPL21, RPL23, RPL23A, RPL26, RPL27A, RPL30, RPL31, RPL34, RPL36, RPL36AL, RPL37, RPL37A, RPL41, RPL8, RPLP1, RPLP2, RPP21, RPP38, RPPH1, RPRD2, RPS11,
RPS12, RPS16, RPS2, RPS21, RPS27, RPS27A, RPS28, RPS6KA2, RPS6KA5, RPS9, RPSA, RPUSD2, RPUSD4, RRAGB, RRAGC, RRAS, RRBP1, RREB1, RRN3, RRP1B, RRP36, RRP7A, RRP8, RRP9, RSAD1,
RSL24D1, RSPH3, RSPRY1, RSRC1, RSU1, RTBDN, RTF2, RTN4, RUBCN, RUFY1, RUNX1, RUNX3, RWDD2B, RXRB, RXYLT1, RYR1, SAAL1, SACK1G, SAE1, SAR1B, SARS1, SARS2, SART1, SART3, SASH3,
SATB2, SAYSD1, SBDS, SBNO1, SC5D, SCAF1, SCAI, SCAMP3, SCAND1, SCAP, SCAPER, SCARA5, SCARB2, SCARNA13, SCARNA17, SCD, SCFD2, SCLY, SCN2B, SCN5A, SCO2, SCRN3, SCRT1, SCYL1, SDAD1,
SDC4, SDE2, SDF4, SDR39U1, SEC11C, SEC14L1, SEC14L5, SEC23IP, SEC24A, SEC24C, SEC61A2, SEC62, SEH1L, SELENOF, SELENOH, SELENOK, SELENOW, SELPLG, SEMA3B, SENP8, SEPHS2, SEPTIN11, SEPTIN2, SEPTIN3, SERAC1,
SERF2, SERHL, SERINC1, SERP1, SERPINB2, SERPINE1, SERTAD2, SESN1, SET, SETD1A, SETD3, SETD5, SF3B1, SFMBT1, SFXN2, SFXN3, SGO1, SGPP1, SGSH, SGSM2, SGTA, SGTB, SH2D5, SH3GL1, SH3PXD2B,
SHC4, SHF, SHFL, SHISA8, SHLD2, SHMT1, SHPK, SIAH2, SIDT2, SIK1, SIK3, SIN3B, SIRAL1, SIRT1, SIRT2, SIRT6, SKAP2, SKIC8, SLAMF6, SLC10A3, SLC12A6, SLC12A7, SLC12A9, SLC13A2, SLC16A1,
SLC16A10, SLC16A11, SLC16A13, SLC17A2, SLC17A5, SLC17A9, SLC18A1, SLC19A3, SLC20A1, SLC25A10, SLC25A11, SLC25A14, SLC25A15, SLC25A22, SLC25A25, SLC25A3, SLC25A32, SLC25A33, SLC25A34, SLC25A36, SLC25A39, SLC25A4, SLC25A40, SLC25A42, SLC25A44,
SLC25A46, SLC25A51, SLC26A11, SLC26A2, SLC26A6, SLC27A1, SLC2A1, SLC30A5, SLC30A7, SLC31A2, SLC33A1, SLC33A2, SLC34A2, SLC35A5, SLC35B2, SLC35B3, SLC35B4, SLC35D1, SLC35E1, SLC35E3, SLC35E4, SLC35F6, SLC35H1, SLC36A1, SLC37A2,
SLC37A3, SLC37A4, SLC38A1, SLC38A2, SLC38A6, SLC38A7, SLC38A9, SLC39A11, SLC39A14, SLC39A6, SLC39A7, SLC39A8, SLC41A1, SLC43A2, SLC46A1, SLC49A4, SLC4A1AP, SLC4A7, SLC51A, SLC5A3, SLC5A5, SLC5A6, SLC61A1, SLC66A1, SLC68A1,
SLC6A9, SLC75A1, SLC8B1, SLC9B2, SLC9D1, SLF2, SLFN13, SLMAP, SMAD2, SMAD7, SMAD9, SMARCD2, SMC3, SMC5, SMCR8, SMDT1, SMIM11, SMIM14, SMNDC1, SMPD3, SMUG1, SMYD4, SNAI1, SNAI2, SNAP29,
SNAPC4, SNAPC5, SNHG10, SNHG12, SNHG5, SNHG6, SNHG7, SNHG8, SNHG9, SNIP1, SNN, SNORA16A, SNORA17A, SNORA17B, SNORA21, SNORA24, SNORA26, SNORA31, SNORA33, SNORA3A, SNORA44, SNORA52, SNORA61, SNORA62, SNORA64,
SNORA65, SNORA68, SNORA69, SNORA70, SNORA75, SNORA78, SNORD100, SNORD104, SNORD110, SNORD12, SNORD1A, SNORD1B, SNORD1C, SNORD22, SNORD32A, SNORD33, SNORD34, SNORD35A, SNORD35B, SNORD38A, SNORD42A, SNORD42B, SNORD43, SNORD45B, SNORD45C,
SNORD47, SNORD49A, SNORD49B, SNORD4A, SNORD52, SNORD57, SNORD65, SNORD72, SNORD83B, SNORD87, SNORD91A, SNORD99, SNRNP25, SNRNP35, SNRPA, SNRPB, SNRPG, SNW1, SNX11, SNX18, SNX2, SNX20, SNX22, SNX30, SNX32,
SNX8, SNX9, SOCS2, SOCS5, SOCS7, SOHLH1, SORD, SORL1, SOS1, SOX8, SP2, SP3, SPACA9, SPAG7, SPART, SPATA1, SPATA45, SPATS2, SPC24, SPCS2, SPDEF, SPECC1L, SPG11, SPIB, SPIDR,
SPIN1, SPINDOC, SPMAP1, SPNS1, SPOP, SPPL3, SPRED1, SPRED2, SPRED3, SPRING1, SPRYD4, SPRYD7, SPSB2, SPTA1, SPTSSA, SREBF2, SRFBP1, SRM, SRP68, SRPK3, SRRM2, SRRM3, SRRT, SRSF10, SRSF11,
SRSF2, SRSF3, SS18, SS18L1, SSR1, SSU72, ST13, ST14, ST3GAL1, ST3GAL5, ST6GALNAC3, STAMBPL1, STARD13, STARD4, STARD7, STAT2, STAT3, STAT5A, STEEP1, STIMATE, STK10, STK17B, STK32A, STK4, STK40,
STMN1, STRA13, STRADA, STT3A, STT3B, STUB1, STX11, STX4, STX6, STX7, STX8, STXBP2, SUB1, SUGT1, SUMF1, SUMO2, SUMO3, SUN2, SUPT16H, SUPT3H, SUPT4H1, SUPT7L, SUPV3L1, SURF1, SURF2,
SUSD3, SUZ12, SWAP70, SWI5, SWSAP1, SYMPK, SYNGR2, SYNGR4, SYNJ1, SYNRG, SYPL1, SYPL2, SZT2, TAC4, TACO1, TADA1, TAF15, TAF5L, TAF6L, TAF7, TAF8, TAGAP, TAMM41, TANC2, TANGO2,
TANK, TAP1, TAPBP, TARBP1, TARS1, TASL, TASOR, TASP1, TATDN2, TBC1D13, TBC1D14, TBC1D15, TBC1D17, TBC1D20, TBC1D24, TBC1D25, TBC1D5, TBCCD1, TBCD, TBCEL, TBK1, TBL2, TBL3, TBP, TBPL1,
TBX6, TCAM1P, TCEA2, TCEAL1, TCEAL8, TCEAL9, TCERG1, TCIRG1, TCN2, TCTA, TDG, TEC, TECPR1, TECPR2, TEF, TELO2, TEN1, TESC, TESK2, TESMIN, TET2, TEX10, TEX2, TEX264, TEX9,
TFAM, TFAP4, TFB1M, TGFBR2, TGIF1, TGM1, TGOLN2, THADA, THAP6, THBS3, THOC1, THOC6, THRAP3, THUMPD2, THUMPD3, TICAM1, TIGD2, TIMM10, TIMM13, TIMM22, TIMM44, TIMM8A, TIMM9, TIPARP, TIPE1,
TK1, TK2, TLCD1, TLCD3A, TLE6, TLK2, TLN1, TLR6, TLR9, TM7SF2, TM7SF3, TM9SF4, TMC6, TMC8, TMCO4, TMED10, TMED2, TMEM109, TMEM11, TMEM115, TMEM126A, TMEM126B, TMEM127, TMEM131, TMEM131L,
TMEM134, TMEM140, TMEM143, TMEM144, TMEM147, TMEM14C, TMEM169, TMEM181, TMEM185B, TMEM186, TMEM192, TMEM203, TMEM218, TMEM242, TMEM25, TMEM256, TMEM258, TMEM263, TMEM38B, TMEM40, TMEM41B, TMEM42, TMEM43, TMEM59L, TMEM80,
TMEM82, TMEM86A, TMEM9, TMEM97, TMPPE, TMPRSS11D, TMPRSS9, TMTC4, TMUB1, TNF, TNFAIP3, TNFRSF19, TNFRSF1B, TNFRSF4, TNFRSF8, TNFSF8, TNFSF9, TNIP1, TNK2, TNPO1, TNPO2, TNRC6C, TOB2, TOGARAM1, TOM1,
TOM1L2, TOMM20, TOMM6, TOP1, TOP1MT, TOP3A, TOPORS, TOR1A, TOR4A, TP53, TP53BP1, TP53I11, TP53INP1, TP53RK, TP63, TPI1, TPP1, TPP2, TPPP, TPRG1L, TPST2, TRA2A, TRA2B, TRAF1, TRAF6,
TRAF7, TRAPPC10, TRAPPC2L, TRAPPC6A, TRAPPC8, TRAPPC9, TREML2, TREX1, TRIM14, TRIM25, TRIM26, TRIM28, TRIM37, TRIM39, TRIM40, TRIM45, TRIM46, TRIM65, TRIM8, TRIP10, TRIP12, TRIR, TRMO, TRMT1, TRMT10A,
TRMT112, TRMT2A, TRMT5, TRMT6, TRMT61A, TRMT61B, TRPM7, TRUB2, TSACC, TSC1, TSC2, TSC22D4, TSEN34, TSEN54, TSLIG1, TSLIG3A, TSLIG3C, TSPAN3, TSPAN31, TSPYL3, TSPYL4, TSR1, TSR2, TSR3, TSSC4,
TSSK6, TTC12, TTC13, TTC21A, TTC27, TTC3, TTC7A, TTI2, TTK, TTLL11, TUBB, TUBB3, TUBB4B, TUG1, TULP4, TWNK, TXLNA, TXLNB, TXLNG, TXN, TXN2, TXNDC11, TXNDC12, TXNDC15, TXNDC16,
TXNDC5, TXNDC9, TXNL1, TYMS, TYROBP, TYW1, U2AF1L4, U2AF2, U2SURP, UAP1L1, UBA1, UBA6, UBAC1, UBALD1, UBAP2, UBAP2L, UBC, UBE2B, UBE2G1, UBE2I, UBE2Q1, UBE2R2, UBE2S, UBE2T, UBE2V1,
UBE4B, UBFD1, UBN1, UBP1, UBQLN1, UBR2, UBR5, UBR7, UBTD1, UBXN1, UBXN4, UBXN6, UCK2, UFSP1, UGP2, ULK3, UNC119, UNG, UPF3B, UQCC1, UQCC2, UQCC3, UQCC4, UQCC5, UQCC6,
UQCRFS1, UQCRQ, URGCP, UROD, UROS, USB1, USE1, USF1, USF2, USO1, USP15, USP16, USP2, USP28, USP3, USP31, USP32, USP36, USP38, USP4, USP9X, UTP14C, UTP18, UTP20, UTP23,
UTP4, UTY, UVRAG, UVSSA, VAC14, VAMP1, VAPA, VARS1, VARS2, VAT1, VCAM1, VCP, VDAC1, VDAC2, VEGFA, VEGFB, VEZT, VGF, VHL, VIPAS39, VMA12, VMA21, VMA22, VPS11, VPS16,
VPS18, VPS26A, VPS26C, VPS33A, VPS35, VPS35L, VPS37B, VPS37C, VPS41, VPS50, VPS8, VTI1B, VWA5A, VWA8, WARS2, WASF2, WASHC1, WASHC3, WASHC4, WASHC5, WBP1, WBP2, WDFY4, WDR17, WDR19,
WDR35, WDR4, WDR43, WDR5, WDR54, WDR59, WDR62, WDR64, WDR77, WDR81, WDR82, WDSUB1, WEE1, WIPF2, WIPI1, WNK1, WRAP53, WSB1, WSB2, WWP1, WWP2, XCR1, XPA, XPNPEP3, XPO1,
XPOT, XRN2, XRRA1, XTBD1, XYLB, YAF2, YBX1, YBX2, YJU2, YOD1, YPEL2, YPEL5, YTHDF1, YWHAB, ZAR1L, ZBED3, ZBED5, ZBED6, ZBP1, ZBTB1, ZBTB18, ZBTB2, ZBTB22, ZBTB24, ZBTB25,
ZBTB34, ZBTB40, ZBTB5, ZBTB7A, ZBTB7B, ZC3H10, ZC3H11A, ZC3H13, ZC3H3, ZC3H4, ZCCHC7, ZCRB1, ZCWPW1, ZDHHC1, ZDHHC16, ZDHHC17, ZEB1, ZEB2, ZFP1, ZFP36L1, ZFP62, ZFP82, ZFP91, ZFR2, ZFYVE26,
ZHX2, ZKSCAN7, ZMAT3, ZMYM6, ZMYND12, ZMYND8, ZNF106, ZNF146, ZNF148, ZNF169, ZNF202, ZNF205, ZNF207, ZNF213, ZNF219, ZNF274, ZNF277, ZNF280D, ZNF281, ZNF292, ZNF3, ZNF317, ZNF318, ZNF319, ZNF335,
ZNF367, ZNF408, ZNF414, ZNF438, ZNF446, ZNF507, ZNF512, ZNF526, ZNF563, ZNF566, ZNF609, ZNF623, ZNF644, ZNF655, ZNF687, ZNF691, ZNF692, ZNF729, ZNF764, ZNF800, ZNF830, ZNRD2, ZNRF2, ZPBP, ZPBP2,
ZRSR2, ZSCAN10, ZSCAN2, ZSWIM1, ZSWIM4, ZSWIM8, ZXDC, ZZZ3
